Transcription factor: UBP1 (upstream binding protein 1)
Species: Homo sapiens
Database: ChEA3 tissue library, osteoblast
Content: genes co-expressed with the factor in samples of this tissue

Co-expressed genes (300):
SEC24D, PPP1R12A, AADAT, SEC24B, SMC5, SPEN, MED14, FOXJ2, PPP1R15B, TOP2B, SETD2, PAK2, CTNND1, FHIP2A, BCL9, CILK1, WDFY1, ZNF146, OXSR1, KMT5B, GNG12, ACTR2, RBAK, IREB2, ARCN1,
JRKL, LSM14A, OTUD4, ENTPD5, PRP4K, AP1G1, SEC24A, DNM1L, PTGFRN, PRRC1, MAGED1, PPP2R5E, POLR3B, USP48, FAM120A, NIPBL, ZFP69B, ATP2A2, SLAIN2, CHSY1, VCL, FBXO11, USP47, SLC7A6, SSR1,
CBLL1, BACE1, ADAM9, SETD5, TMEM263, PDLIM5, AMMECR1L, RPN2, KIF5B, TPM4, RSPRY1, ZBTB21, THOC2, SEC23IP, KRAS, C5orf24, MTMR2, GPR75, RBBP6, ENTPD4, KIF1B, PLEKHG2, RPRD2, PRKAA1, UFL1,
STK38, CALU, WAC, SACS, TNFAIP1, PRRC2C, KLHL20, NREP, CCNT2, CLIC4, MOB1B, USPL1, NHSL2, AMMECR1, PPP3CB, TXNDC5, MAP4K5, CCDC6, OSBP, ZNF275, SMC6, TRAF5, RC3H2, SSH1, CHAMP1,
ARFGAP3, MICAL2, TASOR2, SEPTIN2, YAP1, UBQLN2, ROCK1, MYSM1, CREB3L2, NUDT11, R3HDM1, CAPRIN2, ZHX1, RP11-521C10.1, ENDOD1, SS18, CPEB2, PTP4A1, COPB2, HIPK1, SCYL2, MORC2, ZNF827, TRMT13, RNF111,
ELOVL4, MCU, CCDC186, PAWR, NAV1, KDELR2, STX2, ANKRD52, CCDC47, IPO8, FUBP3, MTMR9, MBTPS2, ACTA2, SMURF1, PTPRJ, SS18L1, SGPL1, SUPT20H, ZNF41, NPTN, MINDY2, YWHAH, RAB14, USP7,
SLC37A3, TLN1, MTDH, RARB, MSL3, TES, NCOR1, AFF4, WIPF2, NCOA6, FKTN, SYNC, LPP, ROR1, GLIPR1, TMEM131L, ZBED5, PROSER1, LMBR1, LASP1, PIAS3, MTPN, ASAP1, RAB6A, FLNA,
BPTF, LATS1, KLHDC10, ZMYND11, SLC30A9, NFYA, PITPNB, USO1, ZNF449, LYSMD3, EIF4G2, UBE3C, PCSK7, ARHGAP35, HNRNPA1P49, ANKRD17, NEMF, TSLIG3A, GGNBP2, MAGEE1, GLT8D1, FAR1, PHTF2, DPY19L1, PRDM2,
GANAB, STIM2, GBF1, NOMO1, TNRC6A, TFCP2, HIF1A, PRKACB, PHF8, ZNF134, C11orf24, FARP2, SEC23A, RBFOX2, PCDHGB5, POSTN, FERMT2, DLC1, IRAG2, RIMKLB, FBXO30, PLS3, ARID1A, USP42, SON,
SMAD3, HSP90B1, RAP2C, PARVA, TMEM131, CBL, ZNF217, GSPT2, PRPS1P2, TM9SF3, NDEL1, ATF7, RP3-468K18.6, TPM1, CALD1, MTCL2, ADNP, ATXN7, MAPK1IP1L, ARMCX4, CDK15, PRKAB2, POFUT1, PAFAH1B1, DPY19L3,
IPPK, MAML2, FN1, TMEM43, QSER1, MSRB3, PLEKHA8, PURB, TAF1, BCLAF1, ZNF597, CD101, LPGAT1, VCAN, SHOC2, ARID4B, UBE2G1, FZD7, MAPK6, ATP11C, FKBP14, TOMM70, ARHGEF7, SERPINH1, UBA5,
ZMYM4, KMT5A, MED1, OCRL, DDAH1, SNTB2, MFAP3, PUM1, NPAS4, ELOVL5, QKI, PEAR1, DSP, OSBPL9, TDG, LRRC71, AC011290.5, ZNF532, TMEM117, ZNF561, AKT3, URI1, ZNF318, RGPD3, SOS1
